Organism: Homo sapiens
Source: miEAA, miRPathDB Reactome mature

microRNAs (4):
hsa-miR-8080, hsa-miR-224-5p, hsa-miR-6816-3p, hsa-miR-1287-5p

microRNA set: Thromboxane signalling through TP receptor
